outflow tract morphogenesis (GO:0003151)
Danio rerio, FishEnrichr library GO Biological Process GeneRIF

Set type: genes linked to the term through PubMed papers that mention both

Genes (9):
bmp4, cfap53, igf2a, isl1a, ltbp3, nkx2-5, nkx2.7, notch1b, tbx1
